# NCC021

Organism: Homo sapiens
Source: Harmonizome dataset Sanger Dependency Map Cancer Cell Line Proteomics
Set type: cell line
Association: gene-cell line associations by differential expression of genes across cell lines
Measurement: protein expression by mass spectrometry

cell line derived from -666 (Catalogue of Somatic Mutations In Cancer)

Higher abundance (100):
- ERCC5 (ERCC excision repair 5, endonuclease)
- PHGDH (phosphoglycerate dehydrogenase)
- COG4 (component of oligomeric golgi complex 4)
- DNM2 (dynamin 2)
- LDHAL6B (lactate dehydrogenase A like 6B)
- FARP1 (FERM, ARH/RhoGEF and pleckstrin domain protein 1)
- IGF2R (insulin like growth factor 2 receptor)
- DPP9 (dipeptidyl peptidase 9)
- ABHD12 (abhydrolase domain containing 12, lysophospholipase)
- PPOX (protoporphyrinogen oxidase)
- ZKSCAN2 (zinc finger with KRAB and SCAN domains 2)
- SLC35E1 (solute carrier family 35 member E1)
- TRPT1 (tRNA phosphotransferase 1)
- PEX19 (peroxisomal biogenesis factor 19)
- TGFB2 (transforming growth factor beta 2)
- STARD9 (StAR related lipid transfer domain containing 9)
- MBD1 (methyl-CpG binding domain protein 1)
- TOR1AIP1 (torsin 1A interacting protein 1)
- IQGAP3 (IQ motif containing GTPase activating protein 3)
- ERGIC1 (endoplasmic reticulum-golgi intermediate compartment 1)
- DLG1 (discs large MAGUK scaffold protein 1)
- DNM3 (dynamin 3)
- TTYH3 (tweety family member 3)
- DLGAP5 (DLG associated protein 5)
- MGAT4B (alpha-1,3-mannosyl-glycoprotein 4-beta-N-acetylglucosaminyltransferase B)
- SRBD1 (S1 RNA binding domain 1)
- ALKBH5 (alkB homolog 5, RNA demethylase)
- PDCD2 (programmed cell death 2)
- MYL6 (myosin light chain 6)
- CDK12 (cyclin dependent kinase 12)
- ILK (integrin linked kinase)
- DCBLD1 (discoidin, CUB and LCCL domain containing 1)
- PGRMC2 (progesterone receptor membrane component 2)
- PARD3 (par-3 family cell polarity regulator)
- CTSZ (cathepsin Z)
- PCNT (pericentrin)
- BRD2 (bromodomain containing 2)
- SERPINA10 (serpin family A member 10)
- GPHN (gephyrin)
- LPCAT1 (lysophosphatidylcholine acyltransferase 1)
- CRABP2 (cellular retinoic acid binding protein 2)
- LOC105375357
- PPM1A (protein phosphatase, Mg2+/Mn2+ dependent 1A)
- OFD1 (OFD1 centriole and centriolar satellite protein)
- MED13 (mediator complex subunit 13)
- LAMC3 (laminin subunit gamma 3)
- GLS2 (glutaminase 2)
- RPGRIP1L (RPGRIP1 like)
- SOX6 (SRY-box transcription factor 6)
- GUK1 (guanylate kinase 1)
- ZNF280C (zinc finger protein 280C)
- LPCAT2 (lysophosphatidylcholine acyltransferase 2)
- PFKP (phosphofructokinase, platelet)
- PLCB4 (phospholipase C beta 4)
- GLS (glutaminase)
- KIF20A (kinesin family member 20A)
- AEBP2 (AE binding protein 2)
- LRRC7 (leucine rich repeat containing 7)
- USP16 (ubiquitin specific peptidase 16)
- YTHDC1 (YTH N6-methyladenosine RNA binding protein C1)
- TPM2 (tropomyosin 2)
- SLC2A1 (solute carrier family 2 member 1)
- PHKA2 (phosphorylase kinase regulatory subunit alpha 2)
- PDLIM7 (PDZ and LIM domain 7)
- JAK1 (Janus kinase 1)
- SUPT4H1 (SPT4 homolog, DSIF elongation factor subunit)
- TRAM1 (translocation associated membrane protein 1)
- EDIL3 (EGF like and discoidin domains 3)
- GNL3L (G protein nucleolar 3 like)
- HACL2 (2-hydroxyacyl-CoA lyase 2)
- MED20 (mediator complex subunit 20)
- TTTY16 (testis expressed transcript, Y-linked 16)
- MYH9 (myosin heavy chain 9)
- TRUB1 (TruB pseudouridine synthase family member 1)
- PRKCA (protein kinase C alpha)
- PEX1 (peroxisomal biogenesis factor 1)
- TUB (TUB bipartite transcription factor)
- YIPF5 (Yip1 domain family member 5)
- CTSD (cathepsin D)
- KRT73 (keratin 73)
- APOL2 (apolipoprotein L2)
- PAWR (pro-apoptotic WT1 regulator)
- CCSER2 (coiled-coil serine rich protein 2)
- MYH11 (myosin heavy chain 11)
- DUSP12 (dual specificity phosphatase 12)
- CERS2 (ceramide synthase 2)
- SETD1A (SET domain containing 1A, histone lysine methyltransferase)
- RNASET2 (ribonuclease T2)
- DYSF (dysferlin)
- COG6 (component of oligomeric golgi complex 6)
- CORO1C (coronin 1C)
- EPDR1 (ependymin related 1)
- POLE (DNA polymerase epsilon, catalytic subunit)
- RAB9A (RAB9A, member RAS oncogene family)
- SBF1 (SET binding factor 1)
- TPM1 (tropomyosin 1)
- BHMT (betaine--homocysteine S-methyltransferase)
- CANX (calnexin)
- VCAN (versican)
- P4HA1 (prolyl 4-hydroxylase subunit alpha 1)

Lower abundance (97):
- ARPC1A (actin related protein 2/3 complex subunit 1A)
- PRR36 (proline rich 36)
- SUZ12 (SUZ12 polycomb repressive complex 2 subunit)
- SDSL (serine dehydratase like)
- PTK2B (protein tyrosine kinase 2 beta)
- EIF1 (eukaryotic translation initiation factor 1)
- MED30 (mediator complex subunit 30)
- NSMCE2 (NSE2 SUMO ligase component of SMC5/6 complex)
- IFT88 (intraflagellar transport 88)
- CPT2 (carnitine palmitoyltransferase 2)
- SYVN1 (synoviolin 1)
- CBR1 (carbonyl reductase 1)
- VRK1 (VRK serine/threonine kinase 1)
- APOB (apolipoprotein B)
- EXOC5 (exocyst complex component 5)
- OSBPL9 (oxysterol binding protein like 9)
- TMEM59 (transmembrane protein 59)
- RFX1 (regulatory factor X1)
- TBC1D5 (TBC1 domain family member 5)
- THOC7 (THO complex subunit 7)
- BUB1B (BUB1 mitotic checkpoint serine/threonine kinase B)
- CRYZL1 (crystallin zeta like 1)
- F3 (coagulation factor III, tissue factor)
- ALPG (alkaline phosphatase, germ cell)
- SRA1 (steroid receptor RNA activator 1)
- WDR77 (WD repeat domain 77)
- PPP1R10 (protein phosphatase 1 regulatory subunit 10)
- SMARCB1 (SWI/SNF related BAF chromatin remodeling complex subunit B1)
- GTF2B (general transcription factor IIB)
- CMBL (carboxymethylenebutenolidase homolog)
- PLAG1 (PLAG1 zinc finger)
- ASB7 (ankyrin repeat and SOCS box containing 7)
- TNPO3 (transportin 3)
- TIMCC (TIM double twin CX3C motif chaperone)
- RWDD1 (RWD domain containing 1)
- RAC3 (Rac family small GTPase 3)
- SF3B1 (splicing factor 3b subunit 1)
- ZNF326 (zinc finger protein 326)
- ZHX2 (zinc fingers and homeoboxes 2)
- PRPF40A (pre-mRNA processing factor 40A)
- EPB41L3 (erythrocyte membrane protein band 4.1 like 3)
- COL5A2 (collagen type V alpha 2 chain)
- ALDH6A1 (aldehyde dehydrogenase 6 family member A1)
- PARN (poly(A)-specific ribonuclease)
- ZNF629 (zinc finger protein 629)
- PAPSS2 (3'-phosphoadenosine 5'-phosphosulfate synthase 2)
- LOC105376797
- ANTXR2 (ANTXR cell adhesion molecule 2)
- YLPM1 (YLP motif containing 1)
- MARCKSL1 (MARCKS like 1)
- PDGFRB (platelet derived growth factor receptor beta)
- HMGN2 (high mobility group nucleosomal binding domain 2)
- ASCC3 (activating signal cointegrator 1 complex subunit 3)
- LOC646626
- BIRC6 (baculoviral IAP repeat containing 6)
- ZC3H14 (zinc finger CCCH-type containing 14)
- SF3A2 (splicing factor 3a subunit 2)
- SCEL (sciellin)
- MIR513A1 (microRNA 513a-1)
- WIPF1 (WAS/WASL interacting protein family member 1)
- PSMG1 (proteasome assembly chaperone 1)
- SYK (spleen associated tyrosine kinase)
- POLR2L (RNA polymerase II, I and III subunit L)
- SNRPA1 (small nuclear ribonucleoprotein polypeptide A')
- SH2D1A (SH2 domain containing 1A)
- PPP2R2A (protein phosphatase 2 regulatory subunit Balpha)
- CSNK1E (casein kinase 1 epsilon)
- MTHFS (methenyltetrahydrofolate synthetase)
- CDK5 (cyclin dependent kinase 5)
- SUPT16H (SPT16 homolog, facilitates chromatin remodeling subunit)
- EPS15 (epidermal growth factor receptor pathway substrate 15)
- SHMT1 (serine hydroxymethyltransferase 1)
- ASB2 (ankyrin repeat and SOCS box containing 2)
- APOC2 (apolipoprotein C2)
- CAB39L (calcium binding protein 39 like)
- ATP1B3 (ATPase Na+/K+ transporting subunit beta 3)
- GATA6 (GATA binding protein 6)
- UPF2 (UPF2 regulator of nonsense mediated mRNA decay)
- NAGLU (N-acetyl-alpha-glucosaminidase)
- GNPNAT1 (glucosamine-phosphate N-acetyltransferase 1)
- TMED3 (transmembrane p24 trafficking protein 3)
- OXCT1 (3-oxoacid CoA-transferase 1)
- PER3 (period circadian regulator 3)
- ZCRB1 (zinc finger CCHC-type and RNA binding motif containing 1)
- TIA1 (TIA1 cytotoxic granule associated RNA binding protein)
- TBC1D10A (TBC1 domain family member 10A)
- MEMO1 (mediator of cell motility 1)
- GPATCH8 (G-patch domain containing 8)
- POLR3F (RNA polymerase III subunit F)
- CISD1 (CDGSH iron sulfur domain 1)
- APBB1IP (amyloid beta precursor protein binding family B member 1 interacting protein)
- NT5C2 (5'-nucleotidase, cytosolic II)
- CEBPB (CCAAT enhancer binding protein beta)
- VPS51 (VPS51 subunit of GARP complex)
- CCNYL1 (cyclin Y like 1)
- SRSF4 (serine and arginine rich splicing factor 4)
- ENG (endoglin)

Link: https://cellmodelpassports.sanger.ac.uk/passports/SIDM00232
